Gene list: PMC7403357 F3
Species: Homo sapiens
Database: Enrichr library PFOCR Pathways 2023
Study: PMC7403357
Set type: genes read from a pathway figure of a published paper
Resource: https://pfocr.wikipathways.org/

Genes (43):
- ADAM12 (ADAM metallopeptidase domain 12)
- AIF1 (allograft inflammatory factor 1)
- APLN (apelin)
- CCN1 (cellular communication network factor 1)
- CCN2 (cellular communication network factor 2)
- CR2 (complement C3d receptor 2)
- CSF2 (colony stimulating factor 2)
- CXCL10 (C-X-C motif chemokine ligand 10)
- ECT2 (epithelial cell transforming 2)
- F10 (coagulation factor X)
- FAS (Fas cell surface death receptor)
- FERMT3 (FERM domain containing kindlin 3)
- HCK (HCK proto-oncogene, Src family tyrosine kinase)
- HIF3A (hypoxia inducible factor 3 subunit alpha)
- HPX (hemopexin)
- HS6ST2 (heparan sulfate 6-O-sulfotransferase 2)
- IGF1 (insulin like growth factor 1)
- IL18BP (interleukin 18 binding protein)
- ITGAM (integrin subunit alpha M)
- ITGB3 (integrin subunit beta 3)
- KIT (KIT proto-oncogene, receptor tyrosine kinase)
- LGALS9 (galectin 9)
- LGALS9B (galectin 9B)
- MDK (midkine)
- MYL7 (myosin light chain 7)
- NDP (norrin cystine knot growth factor NDP)
- NELL1 (neural EGFL like 1)
- OLFM4 (olfactomedin 4)
- PIM3 (Pim-3 proto-oncogene, serine/threonine kinase)
- PML (PML nuclear body scaffold)
- PRKCB (protein kinase C beta)
- PRKCD (protein kinase C delta)
- PROK2 (prokineticin 2)
- RGCC (regulator of cell cycle)
- RNF213 (ring finger protein 213)
- S1PR5 (sphingosine-1-phosphate receptor 5)
- SELL (selectin L)
- SEMA4D (semaphorin 4D)
- SP100 (SP100 nuclear body protein)
- SRGN (serglycin)
- SYK (spleen associated tyrosine kinase)
- TWIST1 (twist family bHLH transcription factor 1)
- ZBTB16 (zinc finger and BTB domain containing 16)
